# PFEIFFER HAEMATOPOIETIC AND LYMPHOID TISSUE

Organism: Homo sapiens
Source: Enrichr library Cancer Cell Line Encyclopedia
Set type: genes highly expressed in a cancer cell line relative to other lines
Resource: https://portals.broadinstitute.org/ccle/home

Genes (298):
SEPTIN1, ACACB, ACSF3, ADORA3, ADTRP, AFF3, AHSA2P, AICDA, ANKRD36BP2, ANKRD44, AQP8, ARHGAP25, ATP11C, ATP12A, B4GALT1, BATF, BCL2A1, BCL2L11, BEND4, BMP3, C19orf44, C1orf220, CACNA1D, CAMK4, CBFA2T3,
CBL, CCDC110, CCDC117, CCDC8, CCL17, CCR10, CD19, CD247, CD27, CD37, CD52, CD79B, CD83, CD86, CD8A, CD8B, CECR2, CFAP299, CHDH, CHRNB3, CIITA, CLEC16A, CLEC2D, CLINT1, CNR2,
COBLL1, COL8A2, COX8C, CPA6, CPEB4, CRABP1, CSK, CSMD1, CX3CL1, CXCR5, CYB561A3, CYTH1, DCAF17, DNAAF1, DNAH7, DNAI3, DNAJA2, DTX1, EEF2K, ELL3, ENTREP2, EPHB1, EPS15, ERCC4, ERICH5,
ESR2, FAM167A-AS1, FAM81A, FBP1, FBP2, FCRL3, FOLR2, FRK, GCSAM, GFRA3, GGA2, GLRA3, GM2A, GOT2, GPLD1, GPR183, GRB2, GRHPR, GUCA1A, HAVCR2, HDIP1, HLA-DMB, HLA-DOA, HLA-DPB1, HLA-DQA1,
HLA-DQB1, HSDL1, HSF5, HTR2B, HYCC2, IGHE, IGHV1-69, IGHV3-23, IGHV3-7, IGHV3-72, IGHV3-73, IGKC, IGKV1D-8, IKBKE, IKZF1, IKZF3, IL10, IL10RA, IL21R, IL2RA, IL4, ILRUN, INPP5J, IRF8, ITGAL,
ITSN2, JADE2, JCHAIN, KIF26B, KIF3A, KLHL14, KLRA1P, KLRC4, KRABD5, LCT, LDHC, LIMD2, LINC00174, LINC00528, LINC00862, LINC02901, LOC100129617, LOC100131733, LOC100506003, LOC100506030, LOC100506083, LOC100506415, LOC100506629, LOC100507006, LOC100507266,
LOC100507616, LOC148709, LOC152225, LOC285286, LOC400958, LOC619207, LOC728175, LOC731789, LRRC37A3, LTB, MAP3K20-AS1, MBTPS1, MCOLN2, MDH1, MGARP, MGC16075, MIER3, MMAA, MOB3C, MOGAT2, MRNIP, MRPS27, MRTFA, MS4A1, MS4A12,
MYADML2, MZB1, NAPSB, NCOA2, NCOA3, NDUFC1, NF1, NIPA1, NLGN4Y, NLRP11, NLRP7, NSMCE3, OOEP, ORC2, PALM2AKAP2, PAPOLG, PASK, PDE9A, PEX13, PHTF2, PHYHD1, PKHD1, PKHD1L1, POU2AF1, POU2F2,
POU5F1P3, PPARGC1B, PPP1R16B, PPP2CA, PPP2R3B, PRDM10, PRDM15, PREB, PRKCA, PTPN1, PTPRCAP, PTPRJ, PTTG2, PUS10, QRICH2, RAB30, RAPGEF1, RASGRP3, RECQL5, REL, RELB, RGS9, RPIA, RRN3P2, RSPH6A,
RUBCNL, RYR2, S1PR2, SAR1B, SCN4A, SEC24A, SERPINB9, SH3TC1, SHLD1, SIGLEC10, SLAMF6, SLC15A3, SLC23A2, SLC25A19, SLC29A1, SLC2A5, SLC30A4, SLC39A11, SLC9A5, SMPD3, SNHG4, SNX29, SOBP, SOWAHA, SOX5,
SPAST, SPIB, SPOCK3, SSTR2, SSX1, STAG3, STIM2, STX11, SYTL3, TAAR9, TAGAP, TCL1B, TEDDM1, TEX9, TLR10, TNFRSF17, TNRC6A, TRAF1, TRIM42, TSHZ2, TTLL11, TUBB4A, UCMA, UGT2B17, UMODL1,
USP34, USP44, UTY, VNN2, VPREB3, VPS13B, WEE1, WHRN, WNT3, XK, XRCC4, XTBD1, YTHDC2, ZC3H12D, ZC3H7A, ZNF101, ZNF281, ZNF341, ZNF563, ZNF597, ZNF626, ZNF775, ZPBP2
